Organism: Bos taurus
Source: Gene Ontology annotations
Aspect: molecular function
Evidence codes: IEA electronic annotation

Genes annotated directly: enables, IEA (6):
FNTA, FNTB, PGGT1B, PTAR1, RABGGTA, RABGGTB

GO term: protein prenyltransferase activity
Catalysis of the covalent addition of an isoprenoid group such as a farnesyl or geranylgeranyl group via thioether linkages to a cysteine residue in a protein.
Identifier: GO:0008318
Parent terms: is a prenyltransferase activity; is a catalytic activity, acting on a protein
Child terms with annotated genes: protein farnesyltransferase activity (2); protein geranylgeranyltransferase activity (4)
